# inner layer of spore wall

Organism: Candida albicans SC5314
Source: Gene Ontology annotations
Aspect: cellular component
Evidence codes: IEA electronic annotation

Either of the two innermost layers of the spore wall, as described in Saccharomyces.

Genes annotated directly (1):
- ROM2 (Rho family guanine nucleotide exchange factor): located in, IEA

Identifier: GO:0005632
Parent terms: is a cellular anatomical structure; part of ascospore wall
